Organism: Homo sapiens
Source: Enrichr library Rare Diseases GeneRIF ARCHS4 Predictions
Set type: genes associated with a disease
Resource: https://www.ncbi.nlm.nih.gov/gene/about-generif

Genes (200):
ABI2, ACVR2B, ADAMTS7, ADGRA3, ADGRL2, AFDN, AFF4, AGPAT4, AJUBA, ALDH7A1, AMOTL1, ARHGEF40, ARVCF, ASAP1, BCL9, BOC, BOD1, CACHD1, CAMSAP1, CBX1, CBX2, CD276, CDH11, CDH2, CDON,
CECR2, CENPV, CHD4, CHD7, CKAP4, COL11A1, COL26A1, COL2A1, COL4A5, COL4A6, CRB2, CSNK1E, CSRP2, DAG1, DCHS1, DLG5, DLK1, DPYSL4, DZIP1, EFNB2, EFS, ELFN1, EML1, EPHA4, EPHB2,
EXTL3, FAM171A2, FARP1, FAT3, FBXL7, FERMT2, FEZF2, FGFR1, FJX1, FKBP10, FOXG1, FSTL1, FZD2, FZD3, FZD7, FZD8, GAS1, GJC1, GLI2, GLI3, GPX8, GREB1L, GSK3B, GTF2IRD1, HES4,
HES5, HIP1, HMGA2, HOMER1, IGDCC3, IGF2BP1, IGF2BP2, IGF2BP3, IGFBP2, IL17RD, ILDR2, IMPG2, KIF1B, KIF7, KIRREL1, LGR4, LLGL1, LRP2, LRP6, LRRC17, LRRN1, MAGI1, MARCKSL1, MDK, MEX3A,
MID1, MPDZ, MXRA7, MYH10, NAV2, NEO1, NES, NEUROD4, NFATC4, NINL, NLGN2, NR2F1, NSD2, NT5DC2, NUCKS1, NXN, PARD3, PCARE, PCDH18, PCDH7, PCGF2, PHIP, PIK3C2A, PKDCC, PLEKHG4B,
POU2F1, POU3F3, PRRC2B, PRTG, PTK7, PTMS, PTPN13, PTPRD, PTPRG, PTPRS, QSER1, RABGAP1, RAI14, RBP3, RCOR2, RGMA, RND2, ROR2, RORB, RPL17P25, RPS15AP38, SALL1, SALL2, SBF2, SDC2,
SDK1, SDK2, SEPTIN11, SERPINH1, SFPQ, SFRP1, SFRP2, SH3BP4, SH3PXD2B, SHROOM3, SIX5, SLC1A7, SMARCA4, SMARCC1, SMO, SMOC1, SNX25, SOX12, SOX21, SOX3, SP8, SYNE2, TCF7L1, TEAD1, TEAD2,
TENM3, TENM4, TLE4, TNRC6A, TOMM70, TPM1, TRIM24, TSPAN11, TSPAN18, TTYH3, UBTD2, VANGL2, WASF3, WDFY3, WNT5B, ZBTB12, ZFTA, ZIC5, ZNF219, ZNF423, ZNF462, ZNF532, ZNF608, ZNF618, ZNF704

Gene set: Microphthalmia cataract
